Organism: Mus musculus
Source: Rat Genome Database disease ontology annotations
Evidence codes: IDA direct assay; IEP expression pattern; IMP mutant phenotype

Genes annotated directly (6):
- Il1rl1 (interleukin 1 receptor-like 1): IEP PMID:23148283 | treatment, IMP PMID:24657070
- Il33 (interleukin 33): IDA PMID:24076431; IEP PMID:23148283
- Il5 (interleukin 5): IMP PMID:8361777
- Mag (myelin-associated glycoprotein): disease progression, IEP PMID:20399564
- Mbp (myelin basic protein): disease progression, IEP PMID:20399564
- Mobp (myelin-associated oligodendrocytic basic protein): disease progression, IEP PMID:20399564

Disease: angiostrongyliasis
A parasitic helminthiasis infectious disease that involves parasitic infection of the intestine, central nervous system and eyes by Angiostrongylus cantonensis or Angiostrongylus costaricensis.
Identifier: DOID:0050256
Synonyms: abdominal angiostrongyliasis; Angiostrongylus cantonensis infection; Angiostrongylus costaricensis infection; human eosinophilic meningitis; Intravitreal angiostrongyliasis; Parastrongylus costaricensis infection
Parent terms: is a Central Nervous System Helminthiasis; is a Intestinal Helminthiasis; is a Strongylida Infections; is a Parasitic Eye Infections
